# CTCF-nucleophosmin-PARP-HIS-KPNA-LMNA-TOP complex

Organism: Homo sapiens
Source: Harmonizome dataset CORUM Protein Complexes
Set type: protein complex
Association: protein-protein complex associations from curated complexes
Measurement: association by literature curation

Genes (9):
CTCF, LMNA, H2AZ1, PARP1, H2AC19, KPNA1, NPM1, TOP2A, KPNA3

Link: http://mips.helmholtz-muenchen.de/genre/proj/corum/complexdetails.html?id=1728
